Organism: Homo sapiens
Source: ChEA3 tissue library, innate immunity
Content: genes co-expressed with the factor in samples of this tissue

Co-expressed genes (300):
CNTNAP4, ATP9A, CHD7, ZC3H13, SMARCC2, KAT6B, ENC1, ADGRL3, PRRC2B, ABI2, SETD5, PTPN13, NR2F2, ZKSCAN1, STXBP1, ARK2C, TTC3, STX1B, ATAD1, BOD1L1, DENND5B, FNBP1L, SPTBN1, USP22, DOK6,
CLSTN3, C11orf87, CRACD, DHX40, ZNF512, PRKCI, ZFYVE9, STOX2, KDM5B, SPRY1, NONO, AP2B1, ZNF606, RP11-382A20.3, CEP290, CASC3, DENR, PNMA2, MSI2, CCDC102B, DACH1, TP53BP1, SLC30A9, ANK2, DBN1,
IRS1, SLC16A14, ATRX, NLGN3, SGCB, BICD1, PPP1R9A, NOVA2, KALRN, PTPN11, NCKAP1, TMEM178B, PCDHGB4, GRIA3, PGAP1, CTNND2, TMTC2, MYH10, MAP6, KIAA1549, MAP2, SYT11, CXADR, RSF1, PCDHB2,
DCLK1, TMEFF1, MPDZ, KIF3A, NAP1L1, KIF5C, MINDY2, SOX9, ADGRB3, SCRN1, NUDT3, TRIM2, NSD3, PFN2, KIF5A, DCX, WASF3, ROBO1, FAM131B, CSRNP3, TRIM9, RBFOX2, MAGI1, ZIC1, PPP2R5E,
PEG3, WNK3, NEO1, KCNA2, DZIP1, ARL10, ZIC3, RAB6B, GPM6B, PPFIA2, WNT3, JAM2, RP3-403A15.5, GPT2, KIAA1549L, DPP10, SOX11, ADGRL2, MAGI3, MYEF2, NRCAM, TENM3, SEMA6A, MSL1, POU3F4,
MAPK10, RCN2, PCDHB10, VANGL2, RUFY3, ENAH, TCAF1, LRRC4C, AKAP6, DCLK2, KLF7, ZEB1, MID1, ROBO2, PAX3, ASXL3, MAP9, POU3F2, CHL1, PCDHGB6, NMNAT2, MAP1B, GRIA4, APP, PIP4K2B,
MORN4, PHF14, ST8SIA2, RFX3, SORBS1, ELAVL2, HMGN1, FZD3, TSPAN5, ARHGAP35, CLCN3, GOLGA2P10, ST8SIA1, CDH2, FAT3, NBEA, TMEM47, SLC35F1, SOX4, CASTOR3P, SDK1, PAK3, POU3F3, FSTL5, DPYSL3,
PTPRD, SCAMP1, CACNA2D1, CASK, AGAP1, KIF21A, ADCY1, ZNF608, DDAH1, CLASP1, KIAA0408, SCN3B, EBF2, FIGN, LNPK, GRIA1, CNN3, CNTN1, PCDHGB7, UBE3A, ZNF536, CRB2, PAM, EFNB2, YES1,
DENND2A, CLSTN2, NOL4, ZIC4, SCN3A, NAP1L3, ZNF711, RUNX1T1, PNMA8A, RAB3C, SOCS7, ELMOD1, HTATSF1, FLRT3, PTPN21, SLAIN1, LSM14A, ERBB4, SMARCA1, MCC, TUBB2B, ARHGEF9, SEPTIN3, CACHD1, PDE3A,
LRATD1, CBX1, FGF11, TJP1, PDZRN3, ATCAY, CLVS2, PARD3B, EPB41L4B, NES, FAM171A1, NUMBL, CASD1, DLG2, CACNA1C, IGF1R, DAB1, AFDN, MEGF10, TERF2IP, NOS1AP, PGAP4, UNC5D, NTRK2, PRICKLE2,
MMP16, NOVA1, NCBP2, SERTAD4, GPRASP2, DLG5, TMEM132C, KAZN, KIF3C, GPRASP1, PTPRA, NFIA, ATL1, FBXO11, SEPTIN11, KIF1B, FAM171B, SCHIP1, NINL, FIBIN, NDFIP1, IL17RD, PCDH10, RFX4, WNT7A,
FRRS1L, FEZ1, DYNC1LI2, PCDHA6, CPLX2, PTPRG, ZNF532, BSN, LRP2, SOX1, IGDCC4, IRX2, TAGLN3, RCOR2, CADPS, MN1, MBOAT2, PPP2R2B, MLLT11, LRCH2, CHST10, ZFHX4, THSD7A, RPRD1A, LRP4

Transcription factor: ZNF229 (zinc finger protein 229)
